Organism: Homo sapiens
Source: HGNC gene groups

Members (4):
PANK2, PANK3, PANK4, PANK1

Gene group: Pantothenate kinase family (PANK)
References: PMID:30927326.
Identifier: HGNC group 1956
